GO term: transport vesicle membrane
Species: Arabidopsis thaliana
Database: Gene Ontology annotations
Description: The lipid bilayer surrounding a transport vesicle.
Identifier: GO:0030658
Synonyms: constitutive secretory pathway transport vesicle membrane
Parent terms: is a cytoplasmic vesicle membrane; is a bounding membrane of organelle; part of transport vesicle
Child terms with annotated genes: ER to Golgi transport vesicle membrane (32); trans-Golgi network transport vesicle membrane (15)
Aspect: cellular component
Evidence codes: IEA electronic annotation

Genes annotated directly: located in, IEA (5):
SC3, SCAMP2, SCAMP3, SCAMP4, SCAMP5

Further genes annotated to more specific terms (47):
- AT2G30050 (transducin family protein / WD-40 repeat family protein)
- GAMMA-ADAPTIN 1 (gamma-adaptin 1)
- NPSN11 (Putative plant snare 11)
- GC6 (golgin Putative 6)
- AT2G31710 (Vacuolar ATPase assembly integral membrane protein VMA21-like domain-containing protein)
- AT1G05780 (Vacuolar ATPase assembly integral membrane protein VMA21-like domain-containing protein)
- AT4G23460 (Adaptin family protein)
- CLC2 (Clathrin light chain protein)
- AT1G05520 (Sec23/Sec24 protein transport family protein)
- AT4G01810 (Sec23/Sec24 protein transport family protein)
- SARA1A (secretion-associated RAS super family 1)
- AT2G27460 (sec23/sec24 transport family protein)
- SEC22 (Synaptobrevin family protein)
- AT3G63460 (transducin family protein / WD-40 repeat family protein)
- AT1G10730 (Clathrin adaptor complexes medium subunit family protein)
- EDR1 (Protein kinase superfamily protein)
- AT5G47480 (RGPR-like protein)
- AT1G60070 (Adaptor protein complex AP-1, gamma subunit)
- MEMB11 (membrin 11)
- AT3G08530 (Clathrin, heavy chain)
- CEF (uncharacterized protein)
- AT4G35410 (Clathrin adaptor complex small chain family protein)
- VTI13 (vesicle transport V-snare 13)
- AT3G23660 (Sec23/Sec24 protein transport family protein)
- AT5G43670 (Sec23/Sec24 protein transport family protein)
- ERMO2 (Sec23/Sec24 protein transport family protein)
- NPSN12 (Putative plant snare 12)
- SAR1B (secretion-associated RAS 1B)
- VHA-A1 (vacuolar proton ATPase A1)
- VTI1B (Vesicle transport v-SNARE family protein)
- AT3G01340 (Transducin/WD40 repeat-like superfamily protein)
- AT4G32640 (Sec23/Sec24 protein transport family protein)
- AT4G11380 (Adaptin family protein)
- AT2G21630 (Sec23/Sec24 protein transport family protein)
- AT2G20760 (Clathrin light chain protein)
- SAR2 (secretion-associated RAS super family 2)
- AT5G52270 (SNARE-like superfamily protein)
- HAP13 (Clathrin adaptor complexes medium subunit family protein)
- AT5G47490 (RGPR-like protein)
- MEMB12 (membrin 12)
- NPSN13 (Putative plant snare 13)
- AT4G14160 (Sec23/Sec24 protein transport family protein)
- AT3G51890 (Clathrin light chain protein)
- AT3G11130 (Clathrin, heavy chain)
- SGR4 (Vesicle transport v-SNARE family protein)
- AP19 (associated protein 19)
- AT1G18830 (Transducin/WD40 repeat-like superfamily protein)
